GABA-A receptor activity
Xenopus tropicalis, Gene Ontology annotations

Combining with the amino acid gamma-aminobutyric acid (GABA, 4-aminobutyrate) to initiate a change in cell activity. GABA-A receptors function as chloride channels.

Identifier: GO:0004890
Synonyms: ionotropic GABA receptor activity
Parent terms: is a GABA receptor activity
Aspect: molecular function
Evidence codes: IBA biological aspect of ancestor; IEA electronic annotation

Genes annotated directly (1):
- XB5799637 (provisional ortholog of gamma-aminobutyric acid type A receptor subunit pi): enables, IEA

Genes annotated directly: enables, IEA | contributes to, IBA (7):
- gabra1 (gamma-aminobutyric acid (GABA) A receptor, alpha 1)
- gabra2 (gamma-aminobutyric acid (GABA) A receptor, alpha 2)
- gabra3 (gamma-aminobutyric acid (GABA) A receptor, alpha 3)
- gabra5 (gamma-aminobutyric acid (GABA) A receptor, alpha 5)
- gabra6 (gamma-aminobutyric acid (GABA) A receptor, alpha 6)
- gabrg2 (gamma-aminobutyric acid (GABA) A receptor, gamma 2)
- gabrg3 (gamma-aminobutyric acid (GABA) A receptor, gamma 3)

Genes annotated directly: enables, IEA; IBA (8):
gabrd, gabrp, gabrb2, gabrb3, gabrb1, gabrr1, LOC100496398, LOC100486148

Genes annotated directly: enables, IBA (4):
LOC116410948, LOC101735178, LOC100490720, gabrr3
